# Swiss-3T3_cell

Organism: Homo sapiens
Source: Enrichr library Jensen TISSUES
Set type: genes or proteins expressed in a tissue or cell type
Resource: http://tissues.jensenlab.org/

Genes (28):
ARF3, CDC42, CYTH3, EGF, FGD1, FGF2, FOS, GRP, GRPR, IFITM1, IGF1, INS, KNG1, MARCKS, MYC, NMB, PEX19, PLCB1, PLEK, PRKD1, PTK2, PXN, RAP2B, RHOA, RPS6KA1,
RPS6KA2, SRC, TRPC7
